Stem cell, Ductal tissue
Homo sapiens, CellMarker 2.0

Cell Ontology: CL:0000034
Papers: Regional Differences in Human Biliary Tissues and Corresponding In Vitro-Derived Organoids. Hepatology (Baltimore, Md.) 2020 (PMID 32222998)
Tissue: Ductal tissue
Condition: normal

Marker genes (2):
- LGR5 (leucine rich repeat containing G protein-coupled receptor 5): experiment (PMID 32222998)
- PROM1 (prominin 1): experiment (PMID 32222998)
